Disease: Charcot-Marie-Tooth disease axonal type 2S
Species: Homo sapiens
Database: Alliance of Genome Resources disease annotations
Description: A Charcot-Marie-Tooth disease type 2 that has material basis in homozygous or compound heterozygous mutation in the IGHMBP2 gene on chromosome 11q13.
Identifier: DOID:0110171
Synonyms: autosomal recessive axonal Charcot-Marie-Tooth type 2S; CHARCOT-MARIE-TOOTH DISEASE, AXONAL, AUTOSOMAL RECESSIVE, TYPE 2S; Charcot-Marie-Tooth disease type 2S; Charcot-Marie-Tooth neuropathy, type 2S; CMT2S
Parent terms: is a Charcot-Marie-Tooth disease type 2; is a autosomal recessive disease
Evidence codes: IAGP association of genotype and phenotype; IEA electronic annotation

Associated genes (1):
- IGHMBP2 (immunoglobulin mu DNA binding protein 2): implicated via orthology, IEA based on HCS1 (Sce), Ighmbp2 (Mmu) | implicated, IAGP
